# hereditary sensory and autonomic neuropathy type 5

Organism: Xenopus laevis
Source: Alliance of Genome Resources disease annotations
Evidence codes: IEA electronic annotation

A hereditary sensory and autonomic neuropathy characterized by impaired pain and thermal perception in the extremities and selective reduction in small myelinated fibers that has material basis in homozygous mutation in the NGF gene on chromosome 1p13.

Associated genes (2):
- ngf.L (nerve growth factor L homeolog): implicated via orthology, IEA based on NGF (Hsa)
- ngf.S (nerve growth factor S homeolog): implicated via orthology, IEA based on NGF (Hsa)

Identifier: DOID:0070145
Synonyms: congenital sensory neuropathy with selective loss of small myelinated fibers; hereditary sensory and autonomic neuropathy, type V; hereditary sensory autonomic neuropathy, type 5; HSAN 5; HSAN5; HSAN Type V
Parent terms: is a hereditary sensory and autonomic neuropathy; is a autosomal recessive disease; is a Congenital Pain Insensitivity
